Set: Craniopharyngioma ORPHA:54595
Species: Homo sapiens
Database: Enrichr library Orphanet Augmented 2021
Set type: genes associated with a disease
Resource: http://www.orphadata.org/

Genes (102):
- AFF4 (ALF transcription elongation factor 4)
- AKAP11 (A-kinase anchoring protein 11)
- ALMS1 (ALMS1 centrosome and basal body associated protein)
- ANKIB1 (ankyrin repeat and IBR domain containing 1)
- ANKRD17 (ankyrin repeat domain 17)
- AP1G1 (adaptor related protein complex 1 subunit gamma 1)
- APC (APC regulator of Wnt signaling pathway)
- ARFGEF1 (ARF guanine nucleotide exchange factor 1)
- ARFGEF2 (ARF guanine nucleotide exchange factor 2)
- ARHGAP5 (Rho GTPase activating protein 5)
- ASH1L (ASH1 like histone lysine methyltransferase)
- ATG2B (autophagy related 2B)
- BIRC6 (baculoviral IAP repeat containing 6)
- BLTP1 (bridge-like lipid transfer protein family member 1)
- BRAF (B-Raf proto-oncogene, serine/threonine kinase)
- BRWD1 (bromodomain and WD repeat domain containing 1)
- BTAF1 (B-TFIID TATA-box binding protein associated factor 1)
- CAND1 (cullin associated and neddylation dissociated 1)
- CDK13 (cyclin dependent kinase 13)
- CEP192 (centrosomal protein 192)
- CHD6 (chromodomain helicase DNA binding protein 6)
- CLASP1 (cytoplasmic linker associated protein 1)
- CLASP2 (cytoplasmic linker associated protein 2)
- CLTC (clathrin heavy chain)
- CTNNB1 (catenin beta 1)
- DDX6 (DEAD-box helicase 6)
- DICER1 (dicer 1, ribonuclease III)
- DIP2B (DIP2 acetate--CoA ligase B (putative))
- DMXL1 (Dmx like 1)
- DOP1A (DOP1 leucine zipper like protein A)
- DYNC1H1 (dynein cytoplasmic 1 heavy chain 1)
- EPC2 (enhancer of polycomb 2)
- FAM199X (family with sequence similarity 199, X-linked)
- FEM1B (fem-1 homolog B)
- FNDC3A (fibronectin type III domain containing 3A)
- HECTD1 (HECT domain E3 ubiquitin protein ligase 1)
- ICE1 (interactor of little elongation complex ELL subunit 1)
- KIDINS220 (kinase D interacting substrate 220)
- KLHL11 (kelch like family member 11)
- LTN1 (listerin E3 ubiquitin protein ligase 1)
- MACF1 (microtubule actin crosslinking factor 1)
- MAP4K3 (mitogen-activated protein kinase kinase kinase kinase 3)
- MATR3 (matrin 3)
- MED13 (mediator complex subunit 13)
- MGA (MAX dimerization protein MGA)
- MIB1 (MIB E3 ubiquitin protein ligase 1)
- MIER3 (MIER family member 3)
- MKLN1 (muskelin 1)
- MON2 (MON2 regulator of endosome-to-Golgi trafficking)
- MYO9A (myosin IXA)
- NF1 (neurofibromin 1)
- NR2C2 (nuclear receptor subfamily 2 group C member 2)
- NUFIP2 (nuclear FMR1 interacting protein 2)
- PANK3 (pantothenate kinase 3)
- PGAP1 (post-GPI attachment to proteins inositol deacylase 1)
- PHF3 (PHD finger protein 3)
- PIK3C2A (phosphatidylinositol-4-phosphate 3-kinase catalytic subunit type 2 alpha)
- PIKFYVE (phosphoinositide kinase, FYVE-type zinc finger containing)
- PJA2 (praja ring finger ubiquitin ligase 2)
- PPP6R3 (protein phosphatase 6 regulatory subunit 3)
- PTAR1 (protein prenyltransferase alpha subunit repeat containing 1)
- PUM1 (pumilio RNA binding family member 1)
- PUM2 (pumilio RNA binding family member 2)
- QSER1 (glutamine and serine rich 1)
- RALGAPA1 (Ral GTPase activating protein catalytic subunit alpha 1)
- RALGAPB (Ral GTPase activating protein non-catalytic subunit beta)
- RANBP2 (RAN binding protein 2)
- RAPGEF2 (Rap guanine nucleotide exchange factor 2)
- RASA1 (RAS p21 protein activator 1)
- RB1CC1 (RB1 inducible coiled-coil 1)
- RC3H2 (ring finger and CCCH-type domains 2)
- RLF (RLF zinc finger)
- RLIM (ring finger protein, LIM domain interacting)
- SCAF8 (SR-related CTD associated factor 8)
- SECISBP2L (SECIS binding protein 2 like)
- SMARCAD1 (SNF2 related chromatin remodeling ATPase with DExD box 1)
- SMG1 (SMG1 nonsense mediated mRNA decay associated PI3K related kinase)
- SNX13 (sorting nexin 13)
- SPAG9 (sperm associated antigen 9)
- SUCO (SUN domain containing ossification factor)
- TAOK1 (TAO kinase 1)
- TASOR2 (transcription activation suppressor family member 2)
- TNKS (tankyrase)
- TNKS2 (tankyrase 2)
- TOP2B (DNA topoisomerase II beta)
- TP53BP1 (tumor protein p53 binding protein 1)
- TRIP12 (thyroid hormone receptor interactor 12)
- UBN2 (ubinuclein 2)
- UBR1 (ubiquitin protein ligase E3 component n-recognin 1)
- UBR3 (ubiquitin protein ligase E3 component n-recognin 3)
- UBR5 (ubiquitin protein ligase E3 component n-recognin 5)
- USP24 (ubiquitin specific peptidase 24)
- USP34 (ubiquitin specific peptidase 34)
- USP9X (ubiquitin specific peptidase 9 X-linked)
- ZBED6 (zinc finger BED-type containing 6)
- ZBTB41 (zinc finger and BTB domain containing 41)
- ZC3H11A (zinc finger CCCH-type containing 11A)
- ZFYVE16 (zinc finger FYVE-type containing 16)
- ZMYM2 (zinc finger MYM-type containing 2)
- ZMYM4 (zinc finger MYM-type containing 4)
- ZNF638 (zinc finger protein 638)
- ZNF644 (zinc finger protein 644)
